Organism: Sus scrofa
Source: Gene Ontology annotations
Aspect: biological process
Evidence codes: IEA electronic annotation

Genes annotated directly: involved in, IEA (13):
DAB2, FOXH1, HEYL, NCOR1, NCOR2, NODAL, PHB1, PIAS2, SFRP1, SMARCA4, TCF21, TCF7L2, ZBTB7A

GO term: negative regulation of androgen receptor signaling pathway
Any process that decreases the rate, frequency, or extent of the androgen receptor signaling pathway.
Identifier: GO:0060766
Synonyms: negative regulation of androgen receptor signalling pathway
Parent terms: is a negative regulation of intracellular steroid hormone receptor signaling pathway; is a regulation of androgen receptor signaling pathway
Regulates: negatively regulates androgen receptor signaling pathway
